microRNA set: tumor necrosis factor-mediated signaling pathway
Species: Homo sapiens
Database: miEAA, miRPathDB GO Biological process mature

microRNAs (4):
- hsa-miR-223-3p
- hsa-miR-324-5p
- hsa-miR-331-3p
- hsa-miR-34a-5p
